Organism: Bos taurus
Source: Gene Ontology annotations
Aspect: molecular function
Evidence codes: IBA biological aspect of ancestor; IEA electronic annotation; ISS sequence or structural similarity

Genes annotated directly (2):
- FAR2 (fatty acyl-CoA reductase 2): enables, IEA; ISS; IBA
- FAR1 (fatty acyl-CoA reductase 1): enables, IEA

GO term: alcohol-forming very long-chain fatty acyl-CoA reductase (NADP+) activity
Catalysis of the reaction: a very long-chain fatty acyl-CoA + 2 NADPH + 2 H+ = a very long-chain primary fatty alcohol + 2 NADP+ + CoA.
Identifier: GO:0080019
Synonyms: fatty acyl CoA reductase (alcohol-forming) activity; fatty acyl-CoA reductase (alcohol-forming) activity
Parent terms: is a oxidoreductase activity, acting on the aldehyde or oxo group of donors, NAD or NADP as acceptor
